endoplasmic reticulum-Golgi intermediate compartment organization (GO:0097111)
Homo sapiens, miEAA, GO Annotations indirect mature

microRNAs (37):
hsa-miR-324-3p, hsa-miR-20a-5p, hsa-miR-30b-5p, hsa-miR-193b-3p, hsa-miR-6801-3p, hsa-miR-619-5p, hsa-miR-210-5p, hsa-miR-20b-5p, hsa-miR-512-3p, hsa-miR-6752-3p, hsa-miR-15b-5p, hsa-miR-1225-3p, hsa-let-7a-5p, hsa-miR-7-5p, hsa-miR-485-3p, hsa-miR-195-5p, hsa-miR-1233-3p, hsa-miR-6769a-3p, hsa-let-7f-5p, hsa-miR-4313, hsa-miR-17-5p, hsa-miR-6811-5p, hsa-miR-5589-5p, hsa-let-7b-5p, hsa-miR-5089-5p,
hsa-miR-106b-5p, hsa-miR-4731-5p, hsa-miR-15a-5p, hsa-miR-1913, hsa-miR-16-5p, hsa-miR-93-5p, hsa-miR-485-5p, hsa-miR-377-3p, hsa-miR-6506-5p, hsa-miR-6511b-5p, hsa-miR-6810-3p, hsa-miR-519d-3p
